Relations of Homo sapiens CYFIP1 in MSigDB transcription factor motif sets, through Pathway Commons

CYFIP1 has its expression controlled by ETS2; GTF2A1; GTF2A2; JUN; LEF1; MAZ.